# synaptic vesicle

Organism: Homo sapiens
Source: Harmonizome dataset COMPARTMENTS Curated Protein Localization Evidence Scores
Set type: cellular component
Association: protein-cellular component associations by integrating evidence from manual literature curation
Measurement: association by literature curation

A secretory organelle, some 50 nm in diameter, of presynaptic nerve terminals; accumulates in high concentrations of neurotransmitters and secretes these into the synaptic cleft by fusion with the 'active zone' of the presynaptic plasma membrane. (Gene Ontology, GO_0008021)

Genes (104):
- AMPH (amphiphysin)
- PPT1 (palmitoyl-protein thioesterase 1)
- SEPTIN5 (septin 5)
- DTNBP1 (dystrobrevin binding protein 1)
- COPS4 (COP9 signalosome subunit 4)
- COPS5 (COP9 signalosome subunit 5)
- SNAPIN (SNAP associated protein)
- CLN3 (CLN3 lysosomal/endosomal transmembrane protein, battenin)
- GABRA2 (gamma-aminobutyric acid type A receptor subunit alpha2)
- SYN3 (synapsin III)
- SYP (synaptophysin)
- DMXL2 (Dmx like 2)
- VAMP2 (vesicle associated membrane protein 2)
- SLC17A5 (solute carrier family 17 member 5)
- SYT4 (synaptotagmin 4)
- SYT1 (synaptotagmin 1)
- TOR1A (torsin family 1 member A)
- SV2B (synaptic vesicle glycoprotein 2B)
- SLC17A6 (solute carrier family 17 member 6)
- SV2A (synaptic vesicle glycoprotein 2A)
- HCRT (hypocretin neuropeptide precursor)
- SYNGR3 (synaptogyrin 3)
- SLC18A2 (solute carrier family 18 member A2)
- SYN1 (synapsin I)
- TMEM163 (transmembrane protein 163)
- MT3 (metallothionein 3)
- MME (membrane metalloendopeptidase)
- SYT11 (synaptotagmin 11)
- BRSK1 (BR serine/threonine kinase 1)
- APBA1 (amyloid beta precursor protein binding family A member 1)
- SLC32A1 (solute carrier family 32 member 1)
- SLC6A17 (solute carrier family 6 member 17)
- TPRG1L (tumor protein p63 regulated 1 like)
- SEMA4C (semaphorin 4C)
- SLC30A3 (solute carrier family 30 member 3)
- OTOF (otoferlin)
- SLC17A8 (solute carrier family 17 member 8)
- SNCAIP (synuclein alpha interacting protein)
- TRAPPC4 (trafficking protein particle complex subunit 4)
- SLC17A7 (solute carrier family 17 member 7)
- ICA1 (islet cell autoantigen 1)
- SV2C (synaptic vesicle glycoprotein 2C)
- RPH3A (rabphilin 3A)
- RAB11B (RAB11B, member RAS oncogene family)
- GRIN1 (glutamate ionotropic receptor NMDA type subunit 1)
- GIPC1 (GIPC PDZ domain containing family member 1)
- MTMR2 (myotubularin related protein 2)
- RAB3A (RAB3A, member RAS oncogene family)
- SYNPR (synaptoporin)
- RAB5A (RAB5A, member RAS oncogene family)
- VTI1A (vesicle transport through interaction with t-SNAREs 1A)
- VTI1B (vesicle transport through interaction with t-SNAREs 1B)
- DLG4 (discs large MAGUK scaffold protein 4)
- SYPL1 (synaptophysin like 1)
- SYPL2 (synaptophysin like 2)
- SVOP (SV2 related protein)
- CADM1 (cell adhesion molecule 1)
- GRIA1 (glutamate ionotropic receptor AMPA type subunit 1)
- STX1A (syntaxin 1A)
- PCLO (piccolo presynaptic cytomatrix protein)
- SLC2A8 (solute carrier family 2 member 8)
- DDC (dopa decarboxylase)
- DNAJC5 (DnaJ heat shock protein family (Hsp40) member C5)
- SNCA (synuclein alpha)
- RAB3B (RAB3B, member RAS oncogene family)
- RAB3C (RAB3C, member RAS oncogene family)
- SCAMP1 (secretory carrier membrane protein 1)
- SYT17 (synaptotagmin 17)
- PI4K2A (phosphatidylinositol 4-kinase type 2 alpha)
- SYT10 (synaptotagmin 10)
- SEPTIN6 (septin 6)
- GRIA2 (glutamate ionotropic receptor AMPA type subunit 2)
- CTTNBP2 (cortactin binding protein 2)
- STON2 (stonin 2)
- SYN2 (synapsin II)
- KIF3A (kinesin family member 3A)
- DRD2 (dopamine receptor D2)
- SYT7 (synaptotagmin 7)
- LRRK2 (leucine rich repeat kinase 2)
- TH (tyrosine hydroxylase)
- SYNGR2 (synaptogyrin 2)
- TRIM9 (tripartite motif containing 9)
- SYT6 (synaptotagmin 6)
- SYT5 (synaptotagmin 5)
- SYT3 (synaptotagmin 3)
- SYT2 (synaptotagmin 2)
- SYT9 (synaptotagmin 9)
- KCNK9 (potassium two pore domain channel subfamily K member 9)
- BIN1 (bridging integrator 1)
- LGI3 (leucine rich repeat LGI family member 3)
- CDK16 (cyclin dependent kinase 16)
- GRIN2A (glutamate ionotropic receptor NMDA type subunit 2A)
- GRIN2B (glutamate ionotropic receptor NMDA type subunit 2B)
- SPHK1 (sphingosine kinase 1)
- SYNGR1 (synaptogyrin 1)
- BDNF (brain derived neurotrophic factor)
- GAD2 (glutamate decarboxylase 2)
- ATP6V0D1 (ATPase H+ transporting V0 subunit d1)
- SYTL4 (synaptotagmin like 4)
- CACFD1 (calcium channel flower domain containing 1)
- DOC2B (double C2 domain beta)
- DOC2A (double C2 domain alpha)
- SLC40A1 (solute carrier family 40 member 1)
- SYT8 (synaptotagmin 8)
